Organism: Homo sapiens
Source: ChEA3 tissue library, endocrine glands
Content: genes co-expressed with the factor in samples of this tissue

Co-expressed genes (300):
CLVS2 RP11-727A23.8 AADAC FMO2 VEGFD HOXB6 DGKK ABCB1 NCBP2L PRKG1 HGF MGAT2 RP1-152L7.5 STEAP4 PINK1 NXPH1 DNER RP4-665N4.4 C1RL LRRC38 CT62 DPYS ITPRIPL2 KCNJ8 RNF126P1
RUNDC3B SVIL2P VSTM2A RAET1G RNASE2 PID1 DDR2 ALDH3B1 ABCB4 LMOD1 NBPF1 RNASE3 NDRG2 ACKR5 KCNN2 FAM135B SLC47A1 RP11-1223D19.2 HOXC10 FLVCR2 NTRK1 BAALC TEX101 TBC1D14 C14orf180
SORCS3 RP11-64D22.5 KLF14 NXF3 AC000041.10 FGF14 SCG2 GRID2 AC010980.2 MLEC RP11-27I1.4 HSD3BP2 RIOX1 H3P4 C2orf69 RRN3P2 TGFB3 GASK1B LMAN1L PTCHD3P1 KCNK2 MOXD1 POLDIP2 CHGB KCNG3
ALG10 PRKCA EPHX1 SPON1 FOXN3 CH17-385C13.2 RP11-206L10.8 TPBGL DCAF8L2 TEX26 RP11-741G21.1 MRAP2 KLHL4 BEND3P3 AKR1B1 RP11-213G2.1 HAPSTR1 HSD3B2 ST7 PENK MRPS6P2 ULK4P2 PELI3 RP13-210D15.4 CBLN4
VEPH1 HTR2B OR6F1 CHST4 GLUD1P6 PPP1R2P1 RP11-605P22.1 RP11-1221G12.2 IQCF5 FERMT1 ACOT6 ZP3RP FBXL22 EVX1 OR3A3 AC007272.3 CSPG4P11 ANTXRL FDPSP7 NBPF4 FXYD6-FXYD2 C11orf97 MISFA COBLL1 RP11-157L3.6
TMEM202 OR5BT1P PPFIA2 HAND1 SEZ6L ANKRD18DP TMEM200C RP11-131M6.1 PRIM2 CYP11B2 GUSBP8 RP11-702H23.2 ZRANB1 RP11-55J15.2 TBX20 KCNJ5 KIAA0040 ULK4P3 LBX1 ADGRV1 COCH LRRTM3 CEACAM20 IGHVII-44-2 RSPO3
RP11-1396O13.13 TEX12 C7 RP11-145E5.5 TTC4P1 XX-FW81066F1.2 CLDN34 DEFB109B OR2C3 CTD-2104P17.1 MED28P7 MAP3K5 CDR1 MAOB TAOK1 OR52H2P SAA4 RP11-15B24.3 RP11-81A22.5 PGM5 TRGV3 SLC25A24P1 UCHL3 TP53TG3 PGBD4P3
RP11-322N21.2 BMS1P4 CERS2 RP11-340E6.1 RNASE11 TUBA3C RP11-369J21.13 STAT5B NOS2P2 RP5-905H7.10 ST8SIA3 C1orf21 FTCDNL1 TAS2R1 SMURF2P1 FAM236A CFAP99 BP-2171C21.2 RP13-210D15.9 ZNF705A RP5-937E21.8 RPS21P4 RP1-172N19.1 CALHM6 RPL23AP1
RP11-96A1.4 CLSTN2 DEFB109D RBMY1A1 COQ8A VTN CSDC2 IFITM4P DACT2 ADAM7 AC096579.13 SHISA8 SYNM SCAMP1 SUV39H1 FOSL2 CASP8AP2 FAM177B GJA5 TTC36 PDE2A RAB28P5 RAB31 NDRG4 SLC6A2
RP11-265D19.6 OR10R3P MRPL35P3 NEUROD4 LRRC8B DNAJB8 RP11-402G3.3 PDGFD RP11-408E5.4 FAM163B EGFLAM PDZRN3 ENPP7P3 QPCT SSPN RP11-645C24.4 CTD-2547E10.6 RP11-403I13.4 AOX1 RP11-303G3.6 RP11-23J9.6 C11orf96 PPP1R2B PLA2G15 PPP1R3G
C16orf82 CXorf51B DEFB109A ENPP7P4 RPL7P42 TSSK1B TRIM54 RP11-112J1.3 RNY4P13 PRSS51 PPP1R17 FAM25A C2CD2 DEXI PPP1R2 ZNF275 RP11-146B14.1 CAPN3 RP11-495P10.10 SCN3A PFN1P6 CD99P1 RP11-111F5.5 RP11-382B18.5 JAZF1
RPSAP41 LY6D KCNK3 MCHR2 RP11-453E17.3 MT1X BP-2189O9.2 SEC22B STRIP1 ANKRD62P1 XXBAC-BPG32J3.20 NEURL1B ZBTB32 ALAD ACSM4 TRGV2 GOLM1 RP11-794P6.2 RP5-837I24.1 ATXN3L HHIP CYP4F25P VPS11 BRD3OS RBBP4P2

Transcription factor: HOXA10 (homeobox A10)
